# Myeloid cell, Skin

Organism: Mus musculus
Source: CellMarker 2.0
Tissue: Skin
Condition: normal

Marker genes (7):
- Cd68 (CD68 antigen): experiment (PMID 30737373)
- Itgam (integrin alpha M): experiment (PMID 35210411)
- Mafb (MAF bZIP transcription factor B): experiment (PMID 30737373)
- C1qb (complement component 1, q subcomponent, beta polypeptide): experiment (PMID 30737373)
- Pf4 (platelet factor 4): experiment (PMID 30737373)
- Cd14 (CD14 antigen): experiment (PMID 30737373)
- Lyz2 (lysozyme 2): experiment (PMID 30737373)

Cell Ontology: CL:0000763
Papers: Single-cell analysis reveals fibroblast heterogeneity and myeloid-derived adipocyte progenitors in murine skin wounds. Nature communications 2019 (PMID 30737373) | Single-cell analysis of skin immune cells reveals an Angptl4-ifi20b axis that regulates monocyte differentiation during wound healing. Cell death & disease 2022 (PMID 35210411)
